IMMUNE SYSTEM
Homo sapiens, Enrichr library TISSUES Curated 2025

Set type: genes or proteins expressed in a tissue or cell type
Resource: https://tissues.jensenlab.org/Search

Genes (1959):
A2M, AAK1, AASDHPPT, ABCA10, ABCA13, ABCA6, ABCA7, ABCA9, ABCB10, ABCB9, ABCC10, ABHD17A, ABI1, ACAD11, ACAD9, ACIN1, ACOT2, ACOT8, ACP5, ACSM6, ACTG1, ACTN4, ACTR1A, ACTR3, ADA,
ADA2, ADAM19, ADAM28, ADAM8, ADAMTS17, ADAT2, ADCY4, ADGRA2, ADGRE1, ADGRG5, ADORA2A, ADPGK, ADPRH, ADPRM, ADRA1A, AFAP1L1, AFF3, AGAP2, AGPAT4, AGTPBP1, AGTR1, AHCTF1, AHNAK, AIF1, AIM2,
AIRE, AKAP5, AKAP9, AKIP1, AKIRIN1, AKNA, AKT2, ALDH16A1, ALDH18A1, ALDH5A1, ALDH6A1, ALDH9A1, ALKBH3, ALKBH5, ALKBH7, ALLC, ALMS1, ALPK1, AMER1, AMOTL1, AMZ2, ANGPTL4, ANKRD26, ANKRD27, ANKRD36C,
ANKRD46, ANO9, ANP32B, ANP32E, ANTXR2, ANXA11, ANXA2, ANXA6, ANXA9, AP1M1, AP1S2, AP4M1, APAF1, APBB1IP, APCDD1, APIP, APOBEC3F, APOC3, APOL6, ARFGAP1, ARGLU1, ARHGAP1, ARHGAP19, ARHGAP24, ARHGAP30,
ARHGAP45, ARHGAP9, ARHGDIA, ARHGDIB, ARHGEF39, ARHGEF40, ARHGEF5, ARL11, ARL5A, ARL6IP5, ARMC1, ARMC5, ASCC2, ASCC3, ASNS, ATAD2, ATAD3B, ATF6B, ATG10, ATG16L2, ATG2A, ATG2B, ATP2A1, ATP5F1A, ATP5F1B,
ATP5MF, ATP5MG, ATP5MK, ATP5PD, ATXN7, AURKB, AXIN2, B2M, B3GNT7, BABAM1, BAG1, BAG6, BANK1, BBS12, BBS9, BCL10, BCL11A, BCL11B, BCL2A1, BCL2L11, BCLAF1, BCORL1, BEX2, BIK, BIN1,
BIN2, BIRC2, BLK, BLOC1S5, BLOC1S6, BMF, BMP5, BOC, BPIFB6, BRAT1, BRD2, BRD7, BRD8, BTAF1, BTN3A2, BTRC, BUB3, BUD31, C1QA, C1RL, CA1, CACFD1, CADPS, CALCOCO1, CALCOCO2,
CALM1, CALM2, CALM3, CAMK2N2, CAMK4, CAP1, CAPN2, CAPZA1, CARD16, CARHSP1, CARMIL3, CASP1, CASP10, CASP2, CASP3, CASP4, CASP5, CASP6, CASP7, CASP8, CASP8AP2, CASP9, CAVIN2, CCAR1, CCDC106,
CCDC159, CCDC3, CCDC57, CCDC77, CCDC86, CCDC88B, CCHCR1, CCL14, CCL15, CCL18, CCL19, CCL21, CCL22, CCL25, CCL27, CCL3, CCL3L1, CCL4, CCM2, CCNA1, CCND3, CCNF, CCNG1, CCNG2, CCNI,
CCNK, CCNL2, CCNO, CCNY, CCP110, CCR2, CCR5, CCR8, CCRL2, CCSAP, CCT2, CCT3, CCT4, CCT5, CCT7, CCT8, CD163, CD163L1, CD164, CD19, CD1E, CD2, CD22, CD226, CD244,
CD27, CD28, CD2BP2, CD300A, CD3E, CD4, CD44, CD47, CD5, CD52, CD53, CD59, CD5L, CD68, CD72, CD74, CD79A, CD79B, CD80, CD82, CD83, CD8B, CD96, CD99, CD99L2,
CDC20, CDC50A, CDCA7, CDH17, CDIP1, CDIPT, CDK1, CDK5RAP2, CDK7, CDKN2D, CDNF, CDX2, CEACAM8, CEBPG, CELF6, CEP120, CEP128, CEP131, CEP135, CEP152, CEP192, CEP250, CEP290, CEP350, CEP41,
CEP43, CEP57, CEP57L1, CEP63, CEP70, CEP72, CEP76, CEP78, CEP85L, CEP89, CEP95, CEP97, CES1, CES2, CETN2, CETN3, CETP, CFAP251, CFAP298, CFLAR, CFP, CGAS, CHAF1B, CHCHD3, CHD3,
CHD8, CHEK1, CHEK2, CHIT1, CHKB, CHRNA1, CHRNA10, CHRNA3, CHST15, CHST4, CHTF18, CHTOP, CHUK, CISD1, CIZ1, CKAP2L, CKAP4, CKAP5, CLASP1, CLASP2, CLDN19, CLEC17A, CLEC2A, CLEC2D, CLEC4D,
CLEC6A, CLEC7A, CLIC1, CLTC, CMC2, CMC4, CMPK1, CMTM4, CMTM8, CNDP2, CNGA1, CNOT12, CNOT6, CNPY3, CNST, CNTRL, COG4, COIL, COL16A1, COL1A1, COL6A6, COL8A2, COLQ, COMMD3, COMMD3-BMI1,
COPB1, COPS7A, CORO1A, COX6B1, CPAP, CPLX3, CPSF2, CPSF6, CR2, CRACR2B, CRKL, CRLF2, CRNKL1, CROCC, CRTAC1, CRTC3, CRYBG3, CRYGS, CRYZL1, CSE1L, CSF1, CSNK1D, CSNK1E, CSRNP3, CTLA4,
CTNS, CTR9, CTSC, CTSD, CTSK, CTSS, CTSV, CUL9, CUX1, CXCL12, CXCL16, CXCL6, CXCR3, CXCR4, CXCR5, CYB5R5, CYP2U1, CYP7B1, CYREN, CYSLTR1, CYYR1, DAAM1, DAPP1, DARS1, DAXX,
DAZAP1, DCAF7, DCST2, DCTN1, DCTN2, DCTN5, DDIT4L, DDR2, DDX1, DDX18, DDX3X, DDX43, DDX5, DDX52, DDX56, DECR1, DEDD, DEF6, DEF8, DEFA3, DEFB103A, DEFB103B, DENND1A, DENND1C, DENND2B,
DENND4C, DENND6A, DERL2, DGAT2, DGCR6L, DGKA, DGLUCY, DHX15, DHX35, DHX38, DHX40, DHX9, DIP2A, DIS3, DLGAP5, DMAC1, DMTN, DNAH6, DNAJA1, DNAJB11, DNAJC17, DNAJC5, DNAL1, DNALI1, DNASE1L2,
DNASE1L3, DNHD1, DNTT, DNTTIP1, DNTTIP2, DOCK2, DOCK6, DOCK7, DOCK8, DOK4, DOLK, DOT1L, DPP9, DRD5, DRG2, DRP2, DSCAM, DSTYK, DUSP22, DUT, DYNC1H1, DYNC1I2, DYNC1LI1, DYNLL1, DYSF,
E2F3, E2F8, EDC4, EDEM1, EDRF1, EED, EEF1AKMT2, EEF1B2, EEF1D, EEF1G, EEF2, EEIG1, EFHD1, EGFLAM, EGR3, EHBP1L1, EHMT1, EIF2B3, EIF3E, EIF3K, EIF3L, EIF3M, EIF4A1, EIF4A3, EIF5AL1,
EIF5B, ELAVL1, ELMOD3, EME2, EMILIN2, EMP2, EMP3, ENAH, ENO1, ENTREP1, ENY2, EOGT, EPB41L2, EPN1, EPRS1, ERG, ERLIN1, ERLIN2, ESAM, ESCO2, ESF1, ESYT2, ETV7, EVL, EXOC2,
EXOC3, EXOC3L1, EXOG, EXOSC10, F2RL2, FAAP100, FAF2, FAM110B, FAM13A, FAM156A, FAM156B, FAM161A, FAM162A, FAM168A, FAM24B, FAM91A1, FANCA, FANCC, FANCD2, FASN, FASTK, FAT1, FAT4, FBF1, FBP1,
FBXL12, FBXO3, FBXO8, FCAMR, FCAR, FCGR2B, FCHO1, FCHSD1, FCMR, FCRL1, FCRL3, FCRL4, FCRL5, FCRL6, FCRLA, FCRLB, FCSK, FDCSP, FERMT3, FGD2, FGD5, FGFBP2, FHOD1, FIZ1, FKBP11,
FKBP3, FKBP4, FKBP5, FLCN, FLII, FLNA, FLNB, FLT3, FLT3LG, FLVCR1, FMNL1, FN1, FNBP1, FNDC1, FOLR2, FOXK2, FOXM1, FOXN1, FPGS, FRK, FRMD1, FRZB, FUCA1, FUNDC2, FUOM,
FXR1, FXYD6-FXYD2, FYB1, FYCO1, FYN, FYRD1, FYTTD1, FZD5, G3BP1, GAB3, GABARAPL1, GALNT10, GALT, GANC, GAPDH, GARS1, GART, GAS6, GATA3, GBP2, GBP4, GDNF, GDPD2, GEMIN5, GET4,
GFPT2, GGPS1, GGT7, GIMAP1, GIMAP8, GINS2, GINS4, GJA4, GLG1, GLIPR1L2, GLMP, GLRX, GLRX3, GMPR2, GNA13, GNA14, GNG2, GNGT2, GNL1, GOLGA3, GOLT1B, GON7, GP1BB, GPA33, GPBAR1,
GPD1, GPN1, GPN3, GPR107, GPR132, GPR137B, GPR18, GPR183, GPRASP2, GPSM1, GPX3, GRAP2, GRB2, GRM3, GSAP, GSTK1, GSTM4, GTF2H2, GTF2H4, GTF2IRD1, GTF3C5, GTPBP8, GYPC, GZMA, GZMB,
GZMK, GZMM, H1-2, H1-3, H1-4, H1-5, H2AC11, H2AC20, H2BC21, H2BC4, H3C13, H3C7, H4C15, HAL, HAPLN3, HAUS2, HAUS3, HAUS4, HBA1, HBA2, HBB, HBEGF, HBZ, HCAR1, HCK,
HCLS1, HDAC1, HDAC3, HDGF, HDGFL3, HELB, HELQ, HELZ2, HERC6, HGD, HID1, HIRIP3, HLA-DPA1, HLA-DRB1, HLA-DRB3, HMCES, HMCN2, HMGA1, HMGN1, HMGN2, HMMR, HNRNPA1, HNRNPA2B1, HNRNPA3, HNRNPAB,
HNRNPC, HNRNPD, HNRNPF, HNRNPK, HNRNPLL, HNRNPM, HNRNPU, HP1BP3, HPN, HS3ST3A1, HSBP1, HSD17B12, HSD17B4, HSH2D, HSP90AA1, HSP90AB1, HSPA4, HSPA8, HSPA9, HSPBP1, HSPD1, HSPH1, HUS1, HYLS1, ICMT,
ICOS, ICOSLG, IDS, IER5, IFFO2, IFI16, IFIH1, IFIT5, IFNA21, IFNA5, IFNLR1, IFT74, IFT80, IFT81, IGF2R, IGFALS, IGFBP3, IGLL1, IKBKB, IKZF1, IKZF3, IL10, IL12RB2, IL13, IL13RA1,
IL17F, IL17RA, IL17RC, IL17REL, IL18BP, IL18R1, IL1B, IL1R1, IL21R, IL23A, IL23R, IL33R, IL37, IL38, IL4I1, IL4R, IL7R, ILF2, ILF3, IMMT, IMPA1, IMPDH1, IMPDH2, INMT, INPP5J,
INPP5K, INTS10, IPO5, IRAG2, IRAK3, IRAK4, IRF2, IRF3, IRF4, IRF7, ITGA2B, ITGAD, ITGAE, ITGB2, ITGB5, ITGB7, ITIH1, ITK, ITM2A, ITPR1, IWS1, JADE2, JAML, JARID2, JCAD,
JOSD2, JPT1, JUND, KANK2, KANSL1, KAT5, KBTBD3, KBTBD8, KCNA3, KCNAB1, KCNJ11, KCNJ5, KCNK17, KCNMB3, KCNN4, KDM2A, KGD4, KHDRBS2, KIAA0040, KIF20B, KIF2C, KIF4A, KIR2DL3, KIR2DL4, KIR2DS2,
KIR3DL1, KIR3DL2, KLF2, KLHL21, KLHL4, KLHL5, KLHL6, KLRC2, KLRF1, KLRG1, KLRG2, KLRK1, KMT2C, KMT5A, KNDC1, KPNA4, KRT1, KRT10, KRT14, KRT19, KRT2, KRT5, KRT71, KRT9, KTN1,
L3MBTL2, LAG3, LAMC3, LAMTOR3, LAPTM5, LARP4B, LARP7, LAS1L, LCK, LDHA, LEF1, LEFTY1, LEMD2, LENG1, LETM1, LGALS1, LGALS9, LILRA4, LILRB1, LILRB2, LILRB5, LIN9, LIPC, LMF2, LMNB1,
LMNB2, LOC102723996, LOC102724428, LOC102724652, LOC112694756, LOXL2, LPA, LPAR3, LPAR6, LPCAT1, LPXN, LRCH3, LRIG1, LRRC25, LRRC41, LRRC75A, LRRFIP2, LSM1, LSM14A, LSM3, LSP1, LTB, LTBP3, LTF, LURAP1L,
LUZP1, LY75-CD302, LY86, LY9, LYSMD4, M1AP, MACROD1, MACROD2, MADCAM1, MAEA, MAGOHB, MAN2B1, MAN2C1, MAP2K1, MAP2K6, MAP3K11, MAP3K2, MAP3K20, MAP3K8, MAP4K2, MAP4K3, MAP4K4, MAP4K5, MAPK14, MAPK7,
MAPK8IP3, MAPRE1, MAPRE2, MARS1, MAST4, MATR3, MAU2, MAX, MBTPS1, MCM10, MCM6, MCM7, MECP2, MED15, MEF2B, MEGF6, MELK, METRNL, METTL21A, METTL5, MIB2, MICAL1, MICALL2, MIEF2, MIGA2,
MKKS, MKNK1, MLLT6, MMD, MMP12, MMP19, MOB3C, MOV10, MPEG1, MPHOSPH6, MPHOSPH8, MPHOSPH9, MPIG6B, MPP3, MPZL2, MRAS, MREG, MROH1, MRPL13, MRPL14, MRPS15, MRPS16, MRPS25, MRTFB, MS4A1,
MS4A4A, MS4A6A, MS4A7, MSANTD4, MSL2, MSLN, MSTO1, MSX1, MTERF2, MTF2, MTHFD1, MTIF3, MTO1, MTREX, MTX2, MUC15, MVB12B, MXD3, MYBL2, MYBPC1, MYD88, MYH10, MYH14, MYH9, MYL4,
MYL6, MYLK4, MYNN, MYO18B, MYO1F, MYO1G, MYO7B, MYO9B, MZB1, N4BP2, NAA16, NADSYN1, NAIP, NANOS3, NAP1L1, NAP1L2, NAT8, NBEAL2, NCF1, NCOA6, NCR1, NCR2, NCR3, NDFIP2, NDRG3,
NDRG4, NDUFA2, NECAP2, NEDD1, NEDD9, NEK2, NEK9, NELFE, NEMF, NEURL3, NFAM1, NFATC1, NFATC3, NFATC4, NFIL3, NFKB2, NFKBIA, NFKBID, NGFR, NHEJ1, NHERF1, NIBAN1, NIN, NKIRAS2, NKX2-3,
NKX2-5, NLK, NLRC3, NLRC4, NLRC5, NLRP1, NLRP6, NME7, NOMO2, NOTCH2, NOX5, NPHP3, NPIPB3, NPM1, NPPB, NR0B2, NR1D2, NR2F2, NR5A1, NRBF2, NRTN, NSD2, NSD3, NSFL1C, NSMCE3,
NT5C2, NTHL1, NUBP2, NUCKS1, NUDCD1, NUDT2, NUDT9, NUMA1, NUP210, NUP62, NXF1, NXT2, OAS1, ODF2, ODF2L, OFD1, OGFR, OLFML3, OR56B1, ORC3, OSBPL11, OSBPL5, OSCAR, OSTC, OTUD7B,
OTULINL, OXA1L, OXR1, P2RX5, P2RY13, PABPC1, PABPC4, PADI4, PAFAH1B1, PAICS, PAMR1, PAPLN, PAPSS1, PARD6A, PARP15, PARP4, PARPBP, PARVG, PAX1, PBK, PCBP1, PCBP2, PCDH15, PCDH18, PCDHA6,
PCID2, PCM1, PCNT, PCNX2, PCSK5, PCYOX1L, PDCD4, PDCD7, PDCL3, PDE12, PDE7A, PDE9A, PDIK1L, PDLIM2, PDPK1, PDRG1, PDS5B, PEAK1, PEAR1, PEDS1, PEF1, PELI1, PERP, PFDN1, PFDN5,
PFKM, PFKP, PFN1, PGGHG, PGK1, PGM2, PGRMC1, PHB2, PHF6, PHGDH, PHLDB1, PHLDB2, PIBF1, PIDD1, PIGA, PIGO, PIK3AP1, PIK3R5, PIKFYVE, PIP4P1, PITRM1, PKM, PKN1, PKN2, PLA2G2A,
PLA2G2D, PLA2G2F, PLA2G7, PLAAT4, PLAC8, PLCG1, PLCG2, PLCH2, PLEC, PLEK, PLEKHG2, PLEKHG3, PLEKHG4, PLEKHG5, PLEKHM1, PLEKHO1, PLK1, PLK4, PLP2, PLPP6, PLSCR4, PLVAP, PLXDC2, PM20D1, PMEL,
PMEPA1, PMP22, PNKD, PNN, PNPLA7, PNPO, POC1A, POC1B, POC5, POLE, POLK, POLL, POLR1A, POLR1B, PON1, POP5, POTEF, POU2AF1, POU2F1, POU2F2, PPARD, PPARG, PPFIBP2, PPIA, PPIG,
PPIL2, PPM1K, PPM1M, PPP1R12A, PPP1R12C, PPP1R16A, PPP1R18, PPP1R3E, PPP1R8, PPP1R9B, PPP2R3C, PPY, PQBP1, PRAG1, PRDM15, PRDX1, PRDX2, PRELID1, PRELID3A, PRELP, PRICKLE3, PRKAR1A, PRKAR2A, PRKCSH, PRMT7,
PROB1, PROC, PRORP, PRPF8, PRPS1L1, PRRC1, PRRC2A, PRSS16, PRXL2B, PSAT1, PSIP1, PSMA3, PSMB7, PSMC2, PSMD12, PSMD13, PSMD2, PSME1, PSME3, PSME3IP1, PTCRA, PTGES3, PTK2, PTMA, PTP4A2,
PTPN11, PTPN2, PTPN6, PTPN7, PTPRA, PTPRC, PTPRCAP, PTPRF, PTTG1, PTTG1IP, PXDC1, PYCR2, PYCR3, QARS1, QRICH2, QTRT1, QTRT2, RAB11FIP1, RAB29, RAB33B, RAB37, RAB3GAP2, RAB6A, RAB8B, RABGGTA,
RABIF, RACK1, RAD17, RAD52, RAG2, RALB, RALGAPA1, RALGPS2, RALY, RAN, RANBP1, RAP2A, RAPGEF1, RAPH1, RASA2, RASAL3, RASGRP1, RASGRP2, RASSF3, RASSF4, RAVER1, RB1CC1, RBBP6, RBBP9, RBL2,
RBM14-RBM4, RBM17, RBM25, RBM38, RBM6, RBP5, RC3H2, RCC2, RCSD1, RELB, RELT, REM1, REV1, RFX5, RFXANK, RFXAP, RGS1, RHBDF2, RHOT2, RIC1, RIN3, RIPK3, RIPOR2, RLIM, RMDN1,
RNASET2, RND3, RNF111, RNF13, RNF19B, RNF207, RNF213, RNF31, RNF41, RNPEPL1, RNPS1, RO60, RORC, RPE, RPL10A, RPL11, RPL12, RPL14, RPL15, RPL18, RPL18A, RPL19, RPL22, RPL27, RPL27A,
RPL29, RPL3, RPL30, RPL31, RPL32, RPL36, RPL38, RPL4, RPL5, RPL6, RPL7, RPL7A, RPL8, RPL9, RPLP2, RPP14, RPP21, RPRD2, RPS11, RPS12, RPS14, RPS15, RPS15A, RPS16, RPS17,
RPS18, RPS19, RPS2, RPS20, RPS21, RPS24, RPS25, RPS27, RPS3, RPS3A, RPS4X, RPS5, RPS6KA3, RPS7, RPS8, RPS9, RPSA, RRN3, RSF1, RSL1D1, RSL24D1, RTCB, RTTN, RUBCN, RUFY4,
RWDD3, RYR3, S100A4, S100A9, S1PR4, S1PR5, SAFB2, SAMD9L, SAMHD1, SAMSN1, SAP25, SASH3, SAXO6, SBF1, SBNO2, SCAF1, SCAF11, SCAI, SCART1, SCIMP, SCML4, SDCBP, SDHAF3, SDK1, SEC14L3,
SEC24C, SEC31A, SEC61A1, SELL, SEMA3G, SEMA4D, SEPTIN1, SEPTIN10, SERBP1, SERPINA1, SERPINA2, SERPINA9, SERPINI2, SF1, SF3A1, SF3B2, SFI1, SFPQ, SGCA, SH2D1B, SH2D2A, SH2D3C, SH2D4B, SH3BP1, SH3BP2,
SH3KBP1, SH3RF3, SHANK3, SHE, SHLD1, SHROOM3, SIGLEC1, SIGLEC10, SIGLEC15, SIGLEC5, SIGLEC7, SIGLEC8, SIGMAR1, SIMC1, SIPA1, SIRPG, SIRT6, SIRT7, SIVA1, SKA1, SKAP2, SLA2, SLAMF1, SLAMF6, SLAMF7,
SLAMF8, SLBP, SLC11A1, SLC12A7, SLC16A10, SLC17A8, SLC17A9, SLC19A1, SLC1A5, SLC25A3, SLC25A37, SLC25A5, SLC25A6, SLC27A3, SLC2A6, SLC35A2, SLC35E2B, SLC35F2, SLC35H1, SLC37A2, SLC38A10, SLC38A11, SLC38A12, SLC43A2, SLC46A1,
SLC46A2, SLC49A3, SLC66A1, SLC6A20, SLC7A5, SLC7A8, SLC9A9, SLF2, SLFN11, SLIRP, SLMAP, SMAD2, SMAD6, SMARCC2, SMC3, SMIM8, SMOC2, SMPD4, SNAPC5, SNED1, SNRNP200, SNRNP27, SNRPB2, SNRPD2, SNRPD3,
SNRPF, SNTB1, SNX20, SNX29, SOAT1, SORT1, SOX6, SOX7, SP2, SP3, SPARCL1, SPATA13, SPC24, SPIB, SPICE1, SPIDR, SPINK1, SPINK8, SPNS1, SPOCD1, SPSB2, SREBF1, SRP68, SRPRA, SRRM1,
SRSF5, SRSF8, SRSF9, SSNA1, SSPN, SSR4, ST6GAL1, STAB2, STAG2, STAM, STAMBP, STAMBPL1, STARD3, STARD9, STAU2, STIM1, STK10, STK16, STK40, STON2, STRADA, STRIP1, SUDS3, SULT1A3, SULT1A4,
SULT1C4, SULT1E1, SUV39H1, SWSAP1, SYDE2, SYK, SYNE1, SYNE2, SYNE4, SYTL2, SZT2, TADA2A, TAF1C, TAGAP, TANK, TAOK3, TAPBP, TARBP1, TBC1D23, TBC1D31, TBK1, TBX10, TBX5, TBX6, TCAF2,
TCEA1, TCEA3, TCF7, TCF7L2, TCFL5, TCHP, TCOF1, TCP1, TCP11L2, TEDC1, TEN1, TESPA1, TFAM, TFDP2, TGM2, TGOLN2, THAP6, THEMIS, THEMIS2, THNSL2, THOC1, THRAP3, THUMPD1, THUMPD2, TIGIT,
TIMM50, TIPE2, TIRAP, TLE5, TLR1, TLR10, TLR2, TLR3, TLR4, TLR5, TLX1, TM2D3, TM4SF19, TM9SF1, TMC6, TMC8, TMCO6, TMEM107, TMEM138, TMEM150C, TMEM176B, TMEM184B, TMEM259, TMEM40, TMEM60,
TMEM63B, TMEM91, TMLHE, TMPO, TMSB10, TMUB1, TNFAIP6, TNFRSF10B, TNFRSF10C, TNFRSF10D, TNFRSF11A, TNFRSF13B, TNFRSF14, TNFRSF17, TNFRSF18, TNFRSF19, TNFRSF25, TNFRSF8, TNFSF11, TNFSF12, TNFSF13, TNFSF13B, TNFSF14, TNPO1, TNS3,
TOMM40, TOP2B, TOX4, TP53INP1, TP53RK, TP73, TPD52, TPD52L2, TPGS1, TPI1, TPP2, TRA2B, TRABD, TRAF1, TRAF3, TRAF5, TRAIP, TRAM1, TRAPPC6B, TREX1, TRIB1, TRIM17, TRIM21, TRIM28, TRIM56,
TRIM6-TRIM34, TRIM68, TRMO, TRMT2B, TRPV2, TRUB1, TSC1, TSC2, TSC22D3, TSNAX, TSPAN7, TTC7B, TTYH3, TUBA4A, TUBB4A, TUBB4B, TUBG1, TUBGCP2, TUBGCP3, TUBGCP5, TUBGCP6, TUFM, TUT4, TXNDC5, TXNRD1,
TYR, TYROBP, U2AF1, U2AF2, UBA52, UBAP2L, UBASH3B, UBD, UBE2D2, UBE2F, UBE2J1, UBE2L6, UBIAD1, UBR4, UBTD2, UCKL1, UCP2, UGDH, UHRF1, UMODL1, UNC13D, UNC93A, URB1, USB1, USHBP1,
USP14, USP3, USP4, USP47, UTP18, UVSSA, VASP, VAV1, VCPKMT, VDAC1, VEGFB, VIM, VIPR2, VMAC, VMO1, VMP1, VOPP1, VPREB3, VPS13A, VPS13B, VPS26C, VPS29, VPS72, VSIR, VSTM1,
VTCN1, VTI1A, WAS, WASHC2A, WDFY4, WDR1, WDR81, WDR90, WEE2, WHAMM, WIPF1, WNT10A, WRAP73, XAB2, XAF1, XPNPEP1, XPR1, XRCC6, YIF1A, YIF1B, YWHAB, YWHAE, YWHAG, YWHAQ, YWHAZ,
YY1AP1, ZACN, ZAP70, ZBP1, ZBTB18, ZC3H14, ZC3H18, ZDHHC18, ZDHHC3, ZDHHC4, ZFP37, ZFP62, ZFTRAF1, ZFY, ZFYVE19, ZFYVE27, ZFYVE28, ZKSCAN1, ZKSCAN2, ZMAT5, ZMIZ2, ZNF12, ZNF135, ZNF14, ZNF140,
ZNF16, ZNF160, ZNF17, ZNF175, ZNF18, ZNF180, ZNF19, ZNF212, ZNF22, ZNF224, ZNF23, ZNF24, ZNF25, ZNF26, ZNF28, ZNF3, ZNF30, ZNF304, ZNF32, ZNF33B, ZNF366, ZNF37A, ZNF382, ZNF395, ZNF43,
ZNF44, ZNF444, ZNF45, ZNF503, ZNF514, ZNF521, ZNF527, ZNF551, ZNF563, ZNF587, ZNF589, ZNF598, ZNF614, ZNF615, ZNF620, ZNF641, ZNF675, ZNF7, ZNF708, ZNF710, ZNF713, ZNF724, ZNF75D, ZNF789, ZNF823,
ZNF831, ZNF839, ZNF844, ZSCAN18, ZSCAN20, ZSCAN25, ZSCAN30, ZSWIM4, ZZZ3
